GO term: positive regulation of microglia differentiation
Species: Mus musculus
Database: Gene Ontology annotations
Description: Any process that activates, maintains or increases the frequency, rate or extent of microglia differentiation, the process in which a relatively unspecialized cell acquires specialized features of a microglial cell.
Identifier: GO:0014008
Synonyms: positive regulation of microglial cell differentiation; up regulation of microglia differentiation; up-regulation of microglia differentiation; upregulation of microglia differentiation
Parent terms: is a regulation of microglia differentiation; is a positive regulation of macrophage differentiation; is a positive regulation of glial cell differentiation
Regulates: positively regulates microglia differentiation
Aspect: biological process
Evidence codes: IMP mutant phenotype

Genes annotated directly (1):
- Tgfb1 (transforming growth factor, beta 1): involved in, IMP PMID:29909984
